Autoimmune interstitial lung disease-arthritis syndrome ORPHA:444092
Homo sapiens, Enrichr library Orphanet Augmented 2021

Set type: genes associated with a disease
Resource: http://www.orphadata.org/

Genes (101):
- AARS1 (alanyl-tRNA synthetase 1)
- ACLY (ATP citrate lyase)
- ALDH18A1 (aldehyde dehydrogenase 18 family member A1)
- AP2B1 (adaptor related protein complex 2 subunit beta 1)
- AP2M1 (adaptor related protein complex 2 subunit mu 1)
- API5 (apoptosis inhibitor 5)
- ARCN1 (archain 1 coat protein complex I subunit delta)
- ARF4 (ARF GTPase 4)
- ATP1A1 (ATPase Na+/K+ transporting subunit alpha 1)
- ATP2C1 (ATPase secretory pathway Ca2+ transporting 1)
- ATP5F1B (ATP synthase F1 subunit beta)
- BLTP2 (bridge-like lipid transfer protein family member 2)
- CALU (calumenin)
- CANX (calnexin)
- CAPRIN1 (cell cycle associated protein 1)
- CHD4 (chromodomain helicase DNA binding protein 4)
- CKAP5 (cytoskeleton associated protein 5)
- CLTC (clathrin heavy chain)
- CNOT1 (CCR4-NOT transcription complex subunit 1)
- COPA (coat protein complex I subunit alpha)
- COPB1 (coat protein complex I subunit beta 1)
- COPB2 (coat protein complex I subunit beta 2)
- COPG1 (coat protein complex I subunit gamma 1)
- DDB1 (damage specific DNA binding protein 1)
- DDOST (dolichyl-diphosphooligosaccharide--protein glycosyltransferase non-catalytic subunit)
- DHX9 (DExH-box helicase 9)
- DYNC1H1 (dynein cytoplasmic 1 heavy chain 1)
- EIF4G2 (eukaryotic translation initiation factor 4 gamma 2)
- EIF4H (eukaryotic translation initiation factor 4H)
- EMC1 (ER membrane protein complex subunit 1)
- EPRS1 (glutamyl-prolyl-tRNA synthetase 1)
- EXT2 (exostosin glycosyltransferase 2)
- FAF2 (Fas associated factor family member 2)
- FAM168B (family with sequence similarity 168 member B)
- GALNT2 (polypeptide N-acetylgalactosaminyltransferase 2)
- GANAB (glucosidase II alpha subunit)
- GARS1 (glycyl-tRNA synthetase 1)
- GBF1 (golgi brefeldin A resistant guanine nucleotide exchange factor 1)
- GCN1 (GCN1 activator of EIF2AK4)
- GFPT1 (glutamine--fructose-6-phosphate transaminase 1)
- GPR107 (G protein-coupled receptor 107)
- HDLBP (high density lipoprotein binding protein)
- HYOU1 (hypoxia up-regulated 1)
- IARS1 (isoleucyl-tRNA synthetase 1)
- IARS2 (isoleucyl-tRNA synthetase 2, mitochondrial)
- IPO9 (importin 9)
- KDELR2 (KDEL endoplasmic reticulum protein retention receptor 2)
- LMAN1 (lectin, mannose binding 1)
- LRRC59 (leucine rich repeat containing 59)
- MBTPS1 (membrane bound transcription factor peptidase, site 1)
- MLEC (malectin)
- MORF4L2 (mortality factor 4 like 2)
- NARS1 (asparaginyl-tRNA synthetase 1)
- NCSTN (nicastrin)
- NOMO1 (NODAL modulator 1)
- NOMO2 (NODAL modulator 2)
- NONO (non-POU domain containing octamer binding)
- OSBP (oxysterol binding protein)
- PDCD6IP (programmed cell death 6 interacting protein)
- PDIA3 (protein disulfide isomerase family A member 3)
- PDIA6 (protein disulfide isomerase family A member 6)
- PGM3 (phosphoglucomutase 3)
- PIP5K1A (phosphatidylinositol-4-phosphate 5-kinase type 1 alpha)
- POFUT1 (protein O-fucosyltransferase 1)
- POLR2B (RNA polymerase II subunit B)
- PRPF8 (pre-mRNA processing factor 8)
- PRRC1 (proline rich coiled-coil 1)
- PSMD1 (proteasome 26S subunit, non-ATPase 1)
- RPN1 (ribophorin I)
- RPN2 (ribophorin II)
- SEC24A (SEC24 homolog A, COPII component)
- SEC24C (SEC24 homolog C, COPII component)
- SEC31A (SEC31 homolog A, COPII component)
- SEC61A1 (SEC61 translocon subunit alpha 1)
- SEPTIN2 (septin 2)
- SF3B3 (splicing factor 3b subunit 3)
- SKIC3 (SKI3 subunit of superkiller complex)
- SLC39A7 (solute carrier family 39 member 7)
- SLC39A9 (solute carrier family 39 member 9)
- SND1 (staphylococcal nuclease and tudor domain containing 1)
- SNRNP200 (small nuclear ribonucleoprotein U5 subunit 200)
- SPTLC1 (serine palmitoyltransferase long chain base subunit 1)
- SSR3 (signal sequence receptor subunit 3)
- STIP1 (stress induced phosphoprotein 1)
- STT3A (STT3 oligosaccharyltransferase complex catalytic subunit A)
- SURF4 (surfeit 4)
- TCAF1P1 (TRPM8 channel associated factor 1 pseudogene 1)
- TFG (trafficking from ER to golgi regulator)
- TM9SF4 (transmembrane 9 superfamily member 4)
- TMED10 (transmembrane p24 trafficking protein 10)
- TMED2 (transmembrane p24 trafficking protein 2)
- TMED7 (transmembrane p24 trafficking protein 7)
- TXLNA (taxilin alpha)
- UBA1 (ubiquitin like modifier activating enzyme 1)
- UBAP2L (ubiquitin associated protein 2 like)
- UBE3C (ubiquitin protein ligase E3C)
- UGGT1 (UDP-glucose glycoprotein glucosyltransferase 1)
- VCP (valosin containing protein)
- VPS35 (VPS35 retromer complex component)
- XPOT (exportin for tRNA)
- YME1L1 (YME1 like 1 ATPase)
